hfq-related iModulon
Salmonella enterica Typhimurium LT2, iModulonDB, dataset core

Category: Uncharacterized
Method: independent component analysis of an RNA expression compendium
Expression variance explained: 0.50%

Member genes:
- ybfM (STM0687): putative outer membrane protein [Function unknown]
- ybfN (STM0688): putative lipoprotein [Cell wall/membrane/envelope biogenesis]
- ompF (STM0999): outer membrane protein 1a (ia;b;f), porin [Cell wall/membrane/envelope biogenesis]
- dppF (STM3626): dipeptide transport protein [Inorganic ion transport and metabolism]
- dppD (STM3627): dipeptide transport protein [Inorganic ion transport and metabolism]
- dppC (STM3628): dipeptide transport protein 2 [Inorganic ion transport and metabolism]
- dppB (STM3629): dipeptide transport protein 1 [Inorganic ion transport and metabolism]
- dppA (STM3630): dipeptide transport protein [Amino acid transport and metabolism]
- hfq (STM4361): host factor I for bacteriophage Q beta replication [Translation, ribosomal structure and biogenesis]
